Organism: Rattus norvegicus
Source: Gene Ontology annotations
Aspect: molecular function
Evidence codes: IEA electronic annotation; ISO sequence orthology; ISS sequence or structural similarity

Genes annotated directly (1):
- Hk1 (hexokinase 1): enables, ISS; IEA; ISO

GO term: glucosamine kinase activity
Catalysis of the reaction: ATP + D-glucosamine = ADP + D-glucosamine 6-phosphate + H+.
Identifier: GO:0047931
Parent terms: is a kinase activity; is a phosphotransferase activity, alcohol group as acceptor
